Gene list: TG(20:3(5Z,8Z,11Z)/22:5(4Z,7Z,10Z,13Z,16Z)/22:5(4Z,7Z,10Z,13Z,16Z))
Species: Homo sapiens
Database: Harmonizome dataset HMDB Metabolites of Enzymes
Link: http://www.hmdb.ca/metabolites/HMDB51275
Set type: metabolite
Association: protein-metabolite associations by manual literature curation
Measurement: association by literature curation

Genes (34):
PNPLA4, PNLIPRP2, APOC3, LIPA, LIPC, DGAT1, APOA1, MOGAT3, MTTP, PLB1, CPT2, CPT1A, LIPF, MOGAT2, CES1, MOGAT1, LIPE, CETP, APOB, PNPLA3, LIPG, MGLL, APOE, LPL, SLC27A1,
CD36, PNLIP, DGAT2, APOA4, APOA5, CPT1B, P4HB, PNLIPRP1, CEL
